Transcription factor: EZH2 (enhancer of zeste 2 polycomb repressive complex 2 subunit) (part 4 of 4)
Species: Homo sapiens
Database: TFLink, small- and large-scale evidence

Targets, continued:
SIGIRR SIGLEC1 SIGLEC10 SIGLEC11 SIGLEC12 SIGLEC14 SIGLEC15 SIGLEC5 SIGLEC6 SIGLEC7 SIGLEC8 SIGLEC9 SIGLECL1 SIGMAR1 SIK2 SIK3 SIKE1 SIL1 SIM1 SIM2 SIN3A SINHCAF SIPA1 SIPA1L1 SIPA1L2
SIPA1L3 SIRAL1 SIRPA SIRPB2 SIRPD SIRT1 SIRT2 SIRT3 SIRT4 SIRT5 SIRT6 SIRT7 SIVA1 SIX1 SIX2 SIX3 SIX4 SIX5 SIX6 SKA2 SKA3 SKAP1 SKAP2 SKI SKIC2
SKIC3 SKIC8 SKIDA1 SKIL SKOR1 SKOR2 SKP1 SKP2 SLA SLAIN1 SLAIN2 SLAMF1 SLAMF6 SLAMF7 SLAMF8 SLAMF9 SLBP SLC10A2 SLC10A4 SLC10A6 SLC10A7 SLC11A1 SLC11A2 SLC12A1 SLC12A2
SLC12A4 SLC12A5 SLC12A6 SLC12A7 SLC12A8 SLC12A9 SLC13A3 SLC13A5 SLC14A1 SLC14A2 SLC15A1 SLC15A2 SLC15A3 SLC15A4 SLC16A1 SLC16A10 SLC16A11 SLC16A12 SLC16A13 SLC16A14 SLC16A2 SLC16A3 SLC16A4 SLC16A5 SLC16A6
SLC16A7 SLC16A9 SLC17A1 SLC17A2 SLC17A3 SLC17A4 SLC17A5 SLC17A6 SLC17A7 SLC17A8 SLC17A9 SLC18A1 SLC18A2 SLC18A3 SLC18B1 SLC19A1 SLC19A2 SLC19A3 SLC1A1 SLC1A2 SLC1A3 SLC1A4 SLC1A6 SLC20A1 SLC20A2
SLC22A11 SLC22A12 SLC22A14 SLC22A15 SLC22A16 SLC22A17 SLC22A23 SLC22A24 SLC22A3 SLC22A31 SLC22A4 SLC22A5 SLC22A6 SLC22A8 SLC22A9 SLC23A3 SLC24A1 SLC24A2 SLC24A3 SLC24A4 SLC24A5 SLC25A1 SLC25A10 SLC25A11 SLC25A12
SLC25A13 SLC25A14 SLC25A15 SLC25A16 SLC25A17 SLC25A19 SLC25A20 SLC25A21 SLC25A23 SLC25A24 SLC25A25 SLC25A26 SLC25A27 SLC25A28 SLC25A29 SLC25A3 SLC25A30 SLC25A32 SLC25A33 SLC25A35 SLC25A36 SLC25A37 SLC25A38 SLC25A39 SLC25A4
SLC25A40 SLC25A42 SLC25A43 SLC25A45 SLC25A46 SLC25A48 SLC25A51 SLC25A52 SLC25A6 SLC26A10P SLC26A11 SLC26A2 SLC26A3 SLC26A4 SLC26A5 SLC26A6 SLC26A8 SLC26A9 SLC27A1 SLC27A2 SLC27A3 SLC27A4 SLC27A5 SLC27A6 SLC28A2
SLC29A1 SLC29A2 SLC29A3 SLC29A4 SLC2A1 SLC2A10 SLC2A11 SLC2A12 SLC2A13 SLC2A14 SLC2A2 SLC2A3 SLC2A4 SLC2A4RG SLC2A5 SLC2A6 SLC2A8 SLC2A9 SLC30A1 SLC30A10 SLC30A2 SLC30A3 SLC30A4 SLC30A5 SLC30A6
SLC30A7 SLC30A8 SLC30A9 SLC31A1 SLC32A1 SLC33A1 SLC33A2 SLC34A1 SLC34A2 SLC34A3 SLC35A1 SLC35A3 SLC35A5 SLC35B1 SLC35B3 SLC35B4 SLC35C1 SLC35D1 SLC35D2 SLC35D3 SLC35D4 SLC35E1 SLC35E3 SLC35E4 SLC35F1
SLC35F2 SLC35F3 SLC35F4 SLC35F5 SLC35F6 SLC35G1 SLC35G2 SLC35G3 SLC35G6 SLC36A1 SLC36A2 SLC36A3 SLC36A4 SLC37A1 SLC37A2 SLC37A3 SLC38A1 SLC38A10 SLC38A11 SLC38A12 SLC38A2 SLC38A3 SLC38A4 SLC38A6 SLC38A8
SLC38A9 SLC39A10 SLC39A11 SLC39A13 SLC39A14 SLC39A3 SLC39A4 SLC39A6 SLC39A7 SLC39A8 SLC39A9 SLC3A1 SLC3A2 SLC40A1 SLC41A1 SLC41A2 SLC41A3 SLC43A1 SLC43A2 SLC43A3 SLC44A1 SLC44A2 SLC44A3 SLC44A4 SLC44A5
SLC45A1 SLC45A2 SLC45A3 SLC45A4 SLC46A1 SLC46A2 SLC46A3 SLC47A1 SLC48A1 SLC49A3 SLC49A4 SLC4A10 SLC4A11 SLC4A1AP SLC4A2 SLC4A3 SLC4A4 SLC4A5 SLC4A7 SLC4A8 SLC4A9 SLC50A1 SLC51A SLC52A1 SLC52A2
SLC52A3 SLC5A1 SLC5A10 SLC5A11 SLC5A12 SLC5A2 SLC5A3 SLC5A4 SLC5A5 SLC5A6 SLC5A7 SLC5A8 SLC60A1 SLC60A2 SLC61A1 SLC66A1 SLC66A1LP SLC66A2 SLC66A3 SLC67A1 SLC67A1-AS SLC67A2 SLC68A1 SLC6A1 SLC6A11
SLC6A12 SLC6A13 SLC6A15 SLC6A16 SLC6A17 SLC6A18 SLC6A19 SLC6A2 SLC6A20 SLC6A3 SLC6A4 SLC6A5 SLC6A6 SLC6A7 SLC6A8 SLC6A9 SLC71A1 SLC71A2 SLC71A3P SLC75A1 SLC7A1 SLC7A10 SLC7A11 SLC7A14 SLC7A2
SLC7A3 SLC7A4 SLC7A5 SLC7A6 SLC7A6OS SLC7A7 SLC7A8 SLC8A1 SLC8A2 SLC8A3 SLC8B1 SLC9A1 SLC9A2 SLC9A3 SLC9A4 SLC9A5 SLC9A6 SLC9A7 SLC9A8 SLC9A9 SLC9B1 SLC9B2 SLC9C1 SLC9C2 SLC9D1
SLCO2A1 SLCO2B1 SLCO3A1 SLCO4A1 SLCO4C1 SLCO5A1 SLCO6A1 SLF1 SLF2 SLFN11 SLFN12 SLFN12L SLFN13 SLFN14 SLFN5 SLIRP SLIRP-OT1 SLIT1 SLIT2 SLIT3 SLITRK1 SLITRK2 SLITRK3 SLITRK4 SLITRK5
SLK SLMAP SLN SLPI SLTM SLU7 SLURP2 SLX4 SLX4IP SLX9 SMAD1 SMAD2 SMAD3 SMAD4 SMAD5 SMAD6 SMAD7 SMAD9 SMAGP SMAP1 SMAP2 SMARCA2 SMARCA4 SMARCA5 SMARCAD1
SMARCAL1 SMARCC1 SMARCC2 SMARCD1 SMARCD2 SMARCD3 SMARCE1 SMC1A SMC1B SMC2 SMC3 SMC4 SMC5 SMC6 SMCHD1 SMCO1 SMCO2 SMCO3 SMCO4 SMCP SMCR8 SMG5 SMG6 SMG7 SMG8
SMG9 SMIM1 SMIM10 SMIM10L1 SMIM10L2A SMIM10L2B SMIM12 SMIM13 SMIM14 SMIM15 SMIM17 SMIM18 SMIM19 SMIM2 SMIM20 SMIM21 SMIM24 SMIM26 SMIM28 SMIM29 SMIM3 SMIM31 SMIM32 SMIM38 SMIM39
SMIM43 SMIM7 SMIM8 SMKR1 SMLR1 SMNDC1 SMO SMOC1 SMOC2 SMOX SMPD1 SMPD2 SMPD3 SMPD4 SMPDL3B SMR3A SMS SMTNL1 SMTNL2 SMU1 SMUG1 SMURF1 SMURF2 SMYD1 SMYD2
SMYD3 SMYD4 SMYD5 SNAI1 SNAI2 SNAI3 SNAP23 SNAP25 SNAP29 SNAP47 SNAP91 SNAPC2 SNAPC3 SNAPC4 SNAPC5 SNAPIN SNCA SNCAIP SNCB SND1 SNED1 SNF8 SNIP1 SNORC SNPH
SNRK SNRNP200 SNRNP25 SNRNP27 SNRNP35 SNRNP40 SNRNP48 SNRNP70 SNRPA SNRPA1 SNRPB SNRPB2 SNRPC SNRPD1 SNRPD2 SNRPD3 SNRPE SNRPF SNRPG SNTA1 SNTB1 SNTB2 SNTG1 SNTG2 SNTN
SNU13 SNURF SNW1 SNX1 SNX10 SNX11 SNX12 SNX13 SNX14 SNX15 SNX16 SNX17 SNX18 SNX19 SNX2 SNX21 SNX22 SNX24 SNX25 SNX27 SNX29 SNX3 SNX31 SNX32 SNX33
SNX4 SNX5 SNX6 SNX7 SNX8 SNX9 SOAT1 SOAT2 SOBP SOCS1 SOCS2 SOCS3 SOCS4 SOCS6 SOD3 SOFU1 SOHLH1 SOHLH2 SON SORBS1 SORBS2 SORBS3 SORCS1 SORCS2 SORCS3
SORD SORL1 SORT1 SOS1 SOS2 SOST SOSTDC1 SOWAHA SOWAHB SOWAHC SOWAHD SOX1 SOX10 SOX11 SOX12 SOX13 SOX14 SOX17 SOX18 SOX2 SOX21 SOX3 SOX30 SOX5 SOX6
SOX7 SOX8 SOX9 SP1 SP100 SP110 SP140 SP140L SP2 SP3 SP4 SP5 SP6 SP7 SP8 SP9 SPA17 SPACA1 SPACA4 SPACA5 SPACA6 SPACA7 SPACA9 SPAG1 SPAG16
SPAG17 SPAG4 SPAG5 SPAG6 SPAG7 SPAG8 SPAG9 SPARC SPARCL1 SPART SPAST SPATA1 SPATA13 SPATA16 SPATA17 SPATA18 SPATA19 SPATA2 SPATA20 SPATA21 SPATA22 SPATA24 SPATA2L SPATA3 SPATA31F3
SPATA31H1 SPATA32 SPATA33 SPATA4 SPATA46 SPATA6 SPATA6L SPATA7 SPATC1L SPATS1 SPATS2 SPATS2L SPC24 SPC25 SPCS1 SPCS2 SPCS3 SPDL1 SPDYA SPDYC SPDYE4 SPECC1 SPECC1L SPEF2 SPEG
SPEM1 SPEN SPESP1 SPG11 SPHK1 SPHK2 SPHKAP SPI1 SPIB SPIC SPICE1 SPIDR SPIN1 SPIN2B SPIN3 SPIN4 SPINDOC SPINK1 SPINK2 SPINK4 SPINK5 SPINK8 SPINT1 SPINT2 SPINT3
SPIRE1 SPIRE2 SPMAP2 SPMAP2L SPMIP11 SPMIP2 SPMIP3 SPMIP4 SPMIP5 SPMIP6 SPMIP7 SPNS1 SPNS2 SPNS3 SPO11 SPOCD1 SPOCK1 SPOCK2 SPOCK3 SPON1 SPON2 SPOP SPOPL SPOUT1 SPP1
SPP2 SPPL2A SPPL2C SPPL3 SPR SPRED1 SPRED2 SPRED3 SPRING SPRN SPRR1A SPRR2A SPRR2B SPRR2F SPRR2G SPRR3 SPRR4 SPRR5 SPRTN SPRY1 SPRY2 SPRY4 SPRYD3 SPRYD4 SPRYD7
SPSB1 SPSB2 SPSB3 SPSB4 SPTA1 SPTAN1 SPTB SPTBN1 SPTBN2 SPTBN4 SPTLC1 SPTLC2 SPTLC3 SPTSSA SPTSSB SPTY2D1 SPX SPZ1 SQLE SQOR SQSTM1 SRBD1 SRC SRCAP SRCIN1
SRD5A1 SRD5A2 SRD5A3 SREBF1 SREBF2 SREK1 SREK1IP1 SRF SRFBP1 SRGAP1 SRGAP2 SRGAP2C SRGAP3 SRGN SRI SRL SRM SRMS SRP14 SRP19 SRP54 SRP68 SRP72 SRP9 SRPK1
SRPK2 SRPRA SRPRB SRPX SRR SRRM1 SRRM2 SRRM3 SRRM4 SRRM5 SRRT SRSF1 SRSF10 SRSF11 SRSF12 SRSF2 SRSF3 SRSF4 SRSF5 SRSF6 SRSF7 SRSF8 SRSF9 SRXN1 SRY
SS18 SS18L1 SS18L2 SSB SSBP1 SSBP2 SSBP3 SSBP4 SSC4D SSC5D SSH1 SSH2 SSH3 SSMEM1 SSNA1 SSPN SSPOP SSR1 SSR2 SSR3 SST SSTR1 SSTR2 SSTR3 SSTR4
SSTR5 SSU72 SSUH2 SSX2IP SSX7 ST13 ST14 ST18 ST20 ST3GAL1 ST3GAL2 ST3GAL3 ST3GAL4 ST3GAL5 ST3GAL6 ST6GAL1 ST6GAL2 ST6GALNAC1 ST6GALNAC2 ST6GALNAC3 ST6GALNAC4 ST6GALNAC5 ST6GALNAC6 ST7 ST7L
ST8SIA1 ST8SIA2 ST8SIA3 ST8SIA4 ST8SIA5 ST8SIA6 STAB1 STAB2 STAC STAC2 STAG1 STAG2 STAG3 STAM STAM2 STAMBP STAMBPL1 STAP1 STAP2 STAR STARD10 STARD13 STARD3 STARD3NL STARD4
STARD5 STARD6 STARD7 STARD8 STARD9 STAT1 STAT2 STAT3 STAT4 STAT5A STAT5B STAT6 STATH STAU1 STAU2 STBD1 STC1 STC2 STEAP1B STEAP2 STEAP3 STEAP4 STIL STIM1 STIM2
STIMATE STIMATE-MUSTN1 STING1 STIP1 STK10 STK11IP STK16 STK17A STK17B STK26 STK3 STK32A STK32B STK32C STK33 STK35 STK36 STK38L STK39 STK4 STK40 STKLD1 STMN1 STMN2 STMN3
STMN4 STMND1 STMP1 STN1 STOM STOML1 STOML2 STOML3 STON1 STON2 STOX1 STOX2 STPG1 STPG2 STRA6 STRA8 STRADA STRADB STRAP STRBP STRIP1 STRIP2 STRN STRN3 STRN4
STS STT3A STT3B STUB1 STUM STX10 STX11 STX12 STX16 STX16-NPEPL1 STX17 STX18 STX19 STX1A STX1B STX2 STX3 STX4 STX5 STX6 STX7 STX8 STXBP1 STXBP2 STXBP3
STXBP4 STXBP5 STXBP5L STXBP6 STYK1 STYX STYXL1 STYXL2 SUB1 SUCLA2 SUCLG1 SUCLG2 SUCNR1 SUCO SUDS3 SUFU SUGCT SUGP1 SUGP2 SUGT1 SULF1 SULF2 SULT1A1 SULT1A2 SULT1B1
SULT1C2 SULT1C3 SULT1C4 SULT1E1 SULT4A1 SULT6B1 SUMF1 SUMF2 SUMO1 SUMO2 SUMO3 SUN1 SUN2 SUN3 SUN5 SUOX SUPT16H SUPT3H SUPT4H1 SUPT5H SUPT6H SUPT7L SUPV3L1 SURF1 SURF2
SURF4 SURF6 SUSD1 SUSD3 SUSD4 SUSD5 SUSD6 SUV39H2 SUZ12 SV2A SV2B SV2C SVBP SVEP1 SVIL SVOP SVOPL SWAP70 SWI5 SWSAP1 SWT1 SYAP1 SYBU SYCE1 SYCE1L
SYCE2 SYCE3 SYCN SYCP1 SYCP2 SYCP2L SYCP3 SYDE1 SYDE2 SYF2 SYK SYMPK SYN2 SYN3 SYNC SYNCRIP SYNDIG1 SYNDIG1L SYNE1 SYNE2 SYNE4 SYNGR1 SYNGR2 SYNGR3 SYNGR4
SYNJ1 SYNJ2 SYNJ2BP SYNJ2BP-COX16 SYNM SYNPO SYNPO2 SYNPR SYNRG SYPL2 SYS1 SYS1-DBNDD2 SYSRN SYT1 SYT10 SYT12 SYT13 SYT14 SYT15 SYT16 SYT17 SYT2 SYT3 SYT4 SYT5
SYT6 SYT7 SYT8 SYT9 SYTL1 SYTL2 SYTL3 SYTL4 SYVN1 SZRD1 SZT2 TAAR2 TAAR5 TAAR6 TAAR8 TAAR9 TAB1 TAB2 TAB3 TAC1 TAC4 TACC1 TACC2 TACC3 TACO1
TACR1 TACR2 TACR3 TACSTD2 TADA1 TADA2B TADA3 TAF1 TAF10 TAF11 TAF11L14 TAF12 TAF13 TAF15 TAF1A TAF1B TAF1C TAF1D TAF2 TAF3 TAF4 TAF4B TAF5 TAF5L TAF6
TAF6L TAF7 TAF7L TAF8 TAF9 TAF9B TAFA1 TAFA2 TAFA3 TAFA4 TAFA5 TAFAZZIN TAGAP TAGLN2 TAGLN3 TAL1 TALDO1 TAMALIN TAMM41 TANC1 TANC2 TANGO2 TANGO6 TANK TAOK1
TAOK2 TAP1 TAP2 TAPBPL TAPT1 TARBP1 TARBP2 TARDBP TARS1 TARS2 TAS1R1 TAS1R2 TAS1R3 TAS2R16 TAS2R39 TAS2R40 TAS2R41 TASL TASOR TASOR2 TASP1 TAT TATDN1 TATDN3 TAX1BP1
TAX1BP3 TBATA TBC1D1 TBC1D10A TBC1D10B TBC1D12 TBC1D13 TBC1D14 TBC1D15 TBC1D16 TBC1D17 TBC1D19 TBC1D2 TBC1D20 TBC1D21 TBC1D22A TBC1D22B TBC1D23 TBC1D24 TBC1D25 TBC1D26 TBC1D30 TBC1D31 TBC1D32 TBC1D4
TBC1D5 TBC1D7 TBC1D8 TBC1D8B TBC1D9 TBC1D9B TBCA TBCB TBCC TBCCD1 TBCD TBCE TBCEL TBCK TBK1 TBKBP1 TBL1X TBL1XR1 TBL1Y TBL2 TBL3 TBP TBPL1 TBPL2 TBR1
TBX1 TBX10 TBX15 TBX18 TBX2 TBX20 TBX21 TBX22 TBX3 TBX4 TBX5 TBX6 TBXA2R TBXAS1 TBXT TC2N TCAF1 TCEA1 TCEA2 TCEA3 TCEAL1 TCEAL2 TCEAL5 TCEAL6 TCEAL7
TCEANC TCEANC2 TCERG1 TCERG1L TCF12 TCF15 TCF20 TCF21 TCF24 TCF25 TCF3 TCF4 TCF7 TCF7L1 TCF7L2 TCFL5 TCHH TCHHL1 TCHP TCIRG1 TCL1A TCL1B TCN1 TCN2 TCOF1
TCP1 TCP11 TCP11L1 TCP11L2 TCTA TCTN1 TCTN2 TCTN3 TDG TDH TDO2 TDP1 TDP2 TDRD1 TDRD10 TDRD12 TDRD15 TDRD3 TDRD5 TDRD7 TDRD9 TDRKH TDRP TEAD1 TEAD2
TEAD3 TEAD4 TEC TECPR1 TECPR2 TECR TECRL TECTA TEDC1 TEDC2 TEF TEFM TEK TEKT1 TEKT2 TEKT3 TEKT4 TEKTL1 TELO2 TEN1 TENM2 TENM3 TENM4 TENT2 TENT4A
TENT4B TENT5A TENT5B TENT5C TEP1 TEPSIN TERB1 TERF1 TERF2IP TERT TES TESC TESK1 TESK2 TESMIN TESPA1 TET1 TET2 TET3 TEX10 TEX101 TEX12 TEX14 TEX15 TEX2
TEX22 TEX26 TEX261 TEX264 TEX30 TEX35 TEX36 TEX44 TEX47 TEX48 TEX50 TEX51 TEX52 TEX53 TEX54 TEX55 TEX56P TF TFAM TFAP2A TFAP2B TFAP2C TFAP2D TFAP2E TFAP4
TFB1M TFB2M TFCP2 TFCP2L1 TFDP1 TFDP2 TFE3 TFEB TFEC TFF1 TFF3 TFG TFIP11 TFPI TFPI2 TFR2 TFRC TG TGDS TGFA TGFB1 TGFB1I1 TGFB2 TGFB3 TGFBI
TGFBR1 TGFBR2 TGFBR3 TGFBR3L TGFBRAP1 TGIF1 TGIF2 TGIF2-RAB5IF TGM3 TGM4 TGM5 TGM6 TGM7 TGOLN2 TGS1 TH THADA THAP1 THAP11 THAP12 THAP3 THAP4 THAP5 THAP6 THAP7
THAP8 THAP9 THBD THBS1 THBS2 THBS3 THBS4 THEM4 THEM5 THEM6 THEMIS THEMIS2 THG1L THNSL1 THNSL2 THOC1 THOC2 THOC6 THOC7 THOP1 THPO THRA THRAP3 THRB THSD1
THSD4 THSD7A THSD7B THSD8 THTPA THUMPD2 THUMPD3 THY1 THYN1 TIA1 TIAL1 TIAM1 TIAM2 TICAM1 TICAM2 TICRR TIE1 TIFA TIFAB TIGAR TIGD1 TIGD2 TIGD3 TIGD4 TIGD6
TIGD7 TIGIT TIMCC TIMD4 TIMELESS TIMM10 TIMM10B TIMM13 TIMM17A TIMM21 TIMM29 TIMM44 TIMM8B TIMM9 TIMMDC1 TIMP1 TIMP2 TIMP3 TINAG TINAGL1 TINCR TINF2 TIPARP TIPE2 TIPE3
TIPIN TIPRL TIRAP TJAP1 TJP1 TJP2 TJP3 TK1 TK2 TKFC TKT TKTL2 TLCD1 TLCD2 TLCD3A TLCD3B TLCD4 TLCD4-RWDD3 TLCD5 TLE1 TLE2 TLE3 TLE4 TLE5 TLE6
TLE7 TLK1 TLL1 TLL2 TLN1 TLN2 TLNRD1 TLR1 TLR10 TLR2 TLR3 TLR5 TLR6 TLR7 TLX1 TLX2 TLX3 TM2D1 TM2D2 TM2D3 TM4SF1 TM4SF18 TM4SF19 TM4SF20 TM4SF4
TM4SF5 TM6SF1 TM6SF2 TM7SF2 TM7SF3 TM9SF1 TM9SF2 TM9SF3 TM9SF4 TMA16 TMBIM1 TMBIM4 TMBIM6 TMC2 TMC3 TMC4 TMC5 TMC6 TMC7 TMC8 TMCC1 TMCC2 TMCC3 TMCO1 TMCO2
TMCO4 TMCO6 TMED1 TMED10 TMED2 TMED3 TMED4 TMED5 TMED7 TMED8 TMED9 TMEFF1 TMEFF2 TMEM100 TMEM101 TMEM105 TMEM106A TMEM106B TMEM106C TMEM107 TMEM108 TMEM11 TMEM114 TMEM115 TMEM116
TMEM117 TMEM120A TMEM120B TMEM121 TMEM121B TMEM123 TMEM125 TMEM126A TMEM126B TMEM127 TMEM128 TMEM129 TMEM130 TMEM131 TMEM131L TMEM132A TMEM132B TMEM132C TMEM132D TMEM132E TMEM134 TMEM135 TMEM138 TMEM139 TMEM140
TMEM141 TMEM143 TMEM144 TMEM145 TMEM147 TMEM14A TMEM14B TMEM14C TMEM14EP TMEM150A TMEM150B TMEM150C TMEM151A TMEM151B TMEM154 TMEM156 TMEM158 TMEM160 TMEM161A TMEM161B TMEM163 TMEM165 TMEM167A TMEM167B TMEM168
TMEM169 TMEM17 TMEM170B TMEM171 TMEM175 TMEM176A TMEM176B TMEM177 TMEM178A TMEM178B TMEM179 TMEM179B TMEM18 TMEM181 TMEM182 TMEM183A TMEM184A TMEM184C TMEM185A TMEM185B TMEM186 TMEM190 TMEM192 TMEM196 TMEM198
TMEM200A TMEM200B TMEM200C TMEM201 TMEM202 TMEM203 TMEM205 TMEM208 TMEM209 TMEM210 TMEM212 TMEM213 TMEM214 TMEM215 TMEM217 TMEM218 TMEM220 TMEM221 TMEM222 TMEM223 TMEM225B TMEM229A TMEM229B TMEM230 TMEM231
TMEM232 TMEM233 TMEM234 TMEM235 TMEM236 TMEM237 TMEM238 TMEM238L TMEM239 TMEM240 TMEM242 TMEM243 TMEM244 TMEM245 TMEM247 TMEM248 TMEM25 TMEM250 TMEM252 TMEM253 TMEM254 TMEM255A TMEM255B TMEM256 TMEM256-PLSCR3
TMEM258 TMEM259 TMEM26 TMEM260 TMEM263 TMEM266 TMEM267 TMEM268 TMEM270 TMEM271 TMEM272 TMEM273 TMEM275 TMEM278 TMEM33 TMEM35B TMEM37 TMEM38A TMEM38B TMEM39A TMEM40 TMEM41A TMEM41B TMEM42 TMEM43
TMEM44 TMEM45A TMEM45B TMEM47 TMEM50A TMEM50B TMEM51 TMEM52 TMEM52B TMEM53 TMEM54 TMEM59 TMEM59L TMEM60 TMEM61 TMEM62 TMEM63A TMEM63B TMEM63C TMEM64 TMEM65 TMEM67 TMEM68 TMEM69 TMEM70
TMEM71 TMEM72 TMEM74 TMEM74B TMEM79 TMEM82 TMEM86A TMEM87A TMEM87B TMEM88 TMEM9 TMEM91 TMEM92 TMEM94 TMEM97 TMEM98 TMEM9B TMF1 TMIE TMIGD1 TMIGD2 TMOD1 TMOD2 TMOD3 TMOD4
TMPO TMPPE TMPRSS11A TMPRSS11B TMPRSS11D TMPRSS11E TMPRSS11F TMPRSS12 TMPRSS13 TMPRSS2 TMPRSS3 TMPRSS4 TMPRSS6 TMPRSS7 TMPRSS9 TMSB10 TMSB15A TMSB15B TMSB4X TMT1B TMTC1 TMTC2 TMTC3 TMTC4 TMUB1
TMUB2 TMX1 TMX2 TMX3 TMX4 TNC TNF TNFAIP1 TNFAIP2 TNFAIP3 TNFAIP6 TNFAIP8 TNFRSF10A TNFRSF10B TNFRSF10C TNFRSF10D TNFRSF11A TNFRSF11B TNFRSF12A TNFRSF13C TNFRSF17 TNFRSF18 TNFRSF19 TNFRSF1B TNFRSF21
TNFRSF25 TNFRSF6B TNFRSF8 TNFRSF9 TNFSF10 TNFSF11 TNFSF12 TNFSF13 TNFSF14 TNFSF18 TNFSF4 TNFSF8 TNFSF9 TNIK TNIP1 TNIP2 TNIP3 TNK1 TNK2 TNKS TNKS2 TNMD TNN TNNC1 TNNC2
TNNI1 TNNI2 TNNI3 TNNI3K TNNT1 TNNT2 TNNT3 TNP1 TNP2 TNPO1 TNPO2 TNPO3 TNR TNRC18 TNRC6A TNRC6B TNRC6C TNS1 TNS2 TNS3 TNXB TOB1 TOB2 TOE1 TOGARAM1
TOGARAM2 TOLLIP TOM1L1 TOM1L2 TOMM20 TOMM20L TOMM22 TOMM34 TOMM40 TOMM40L TOMM5 TOMM6 TOMM7 TOMM70 TONSL TOP1 TOP1MT TOP2A TOP2B TOP3A TOP3B TOP6BL TOPAZ1 TOPBP1 TOR1A
TOR1AIP1 TOR1AIP2 TOR1B TOR2A TOR4A TOX TOX2 TOX3 TOX4 TP53 TP53BP1 TP53BP2 TP53I11 TP53I13 TP53INP1 TP53INP2 TP53TG5 TP63 TP73 TPBG TPBGL TPCN1 TPD52 TPD52L1 TPD52L2
TPGS1 TPGS2 TPH1 TPH2 TPM1 TPM2 TPM3 TPM4 TPMT TPO TPP1 TPP2 TPPP TPPP2 TPPP3 TPR TPRA1 TPRG1 TPRG1L TPRKB TPRN TPRX1 TPSD1 TPSG1 TPST1
TPST2 TPTE2 TPX2 TRA2A TRA2B TRABD TRABD2A TRABD2B TRAC TRADD TRAF1 TRAF2 TRAF3 TRAF3IP3 TRAF4 TRAF5 TRAF6 TRAF7 TRAFD1 TRAIP TRAJ1 TRAJ10 TRAJ11 TRAJ12 TRAJ13
TRAJ14 TRAJ16 TRAJ17 TRAJ18 TRAJ19 TRAJ2 TRAJ20 TRAJ21 TRAJ22 TRAJ23 TRAJ24 TRAJ25 TRAJ26 TRAJ27 TRAJ28 TRAJ29 TRAJ3 TRAJ30 TRAJ31 TRAJ32 TRAJ33 TRAJ34 TRAJ35 TRAJ36 TRAJ37
TRAJ38 TRAJ39 TRAJ4 TRAJ40 TRAJ41 TRAJ42 TRAJ43 TRAJ44 TRAJ45 TRAJ46 TRAJ47 TRAJ48 TRAJ49 TRAJ5 TRAJ50 TRAJ52 TRAJ53 TRAJ54 TRAJ56 TRAJ57 TRAJ59 TRAJ6 TRAJ61 TRAJ7 TRAJ9
TRAK1 TRAK2 TRAM1 TRAM1L1 TRAM2 TRANK1 TRAP1 TRAPPC1 TRAPPC10 TRAPPC11 TRAPPC12 TRAPPC13 TRAPPC14 TRAPPC2 TRAPPC2B TRAPPC3L TRAPPC4 TRAPPC5 TRAPPC6A TRAPPC6B TRAPPC8 TRAPPC9 TRARG1 TRAT1 TRAV1-1
TRAV1-2 TRAV13-1 TRAV13-2 TRAV14DV4 TRAV16 TRAV17 TRAV18 TRAV2 TRAV20 TRAV21 TRAV22 TRAV23DV6 TRAV24 TRAV25 TRAV26-1 TRAV26-2 TRAV27 TRAV29DV5 TRAV3 TRAV30 TRAV36DV7 TRAV38-2DV8 TRAV4 TRAV41 TRAV5
TRAV6 TRAV7 TRAV8-1 TRAV8-2 TRAV8-3 TRAV8-4 TRAV8-6 TRAV8-7 TRAV9-1 TRAV9-2 TRBC2 TRBJ1-1 TRBJ1-2 TRBJ1-3 TRBJ1-4 TRBJ1-5 TRBJ2-1 TRBJ2-2 TRBJ2-2P TRBJ2-3 TRBJ2-4 TRBJ2-5 TRBJ2-6 TRBJ2-7 TRBV10-1
TRBV10-2 TRBV18 TRBV19 TRBV20-1 TRBV23-1 TRBV27 TRBV28 TRBV3-1 TRBV30 TRBV4-1 TRBV4-2 TRBV5-5 TRBV6-1 TRBV6-2 TRBV6-4 TRBV6-5 TRBV6-6 TRBV7-1 TRBV7-2 TRBV7-4 TRBV7-6 TRBV7-9 TRDC TRDJ1 TRDJ2
TRDJ3 TRDJ4 TRDMT1 TRDV1 TREH TREM1 TREM2 TREML1 TREML2 TREML4 TRERF1 TREX2 TRGJP TRGJP2 TRGV1 TRGV10 TRGV11 TRGV8 TRGV9 TRH TRHDE TRHR TRIAP1 TRIB1 TRIB2
TRIB3 TRIL TRIM11 TRIM13 TRIM14 TRIM15 TRIM17 TRIM2 TRIM21 TRIM22 TRIM24 TRIM25 TRIM26 TRIM27 TRIM28 TRIM29 TRIM3 TRIM31 TRIM32 TRIM33 TRIM35 TRIM36 TRIM37 TRIM38 TRIM4
TRIM41 TRIM43 TRIM43B TRIM44 TRIM45 TRIM46 TRIM47 TRIM49B TRIM5 TRIM51 TRIM52 TRIM54 TRIM55 TRIM56 TRIM58 TRIM59 TRIM6 TRIM60 TRIM61 TRIM62 TRIM63 TRIM65 TRIM66 TRIM67 TRIM68
TRIM69 TRIM7 TRIM71 TRIM72 TRIM75 TRIM8 TRIM9 TRIML1 TRIML2 TRIO TRIOBP TRIP10 TRIP11 TRIP12 TRIP13 TRIP4 TRIP6 TRIT1 TRMO TRMT1 TRMT10A TRMT10B TRMT10C TRMT11 TRMT112
TRMT13 TRMT1L TRMT2A TRMT44 TRMT5 TRMT6 TRMT61B TRMT9B TRNAU1AP TRNP1 TRNT1 TRO TROAP TRPA1 TRPC1 TRPC3 TRPC4 TRPC4AP TRPC5 TRPC6 TRPC7 TRPM1 TRPM2 TRPM3 TRPM4
TRPM5 TRPM6 TRPM7 TRPM8 TRPS1 TRPT1 TRPV1 TRPV3 TRPV4 TRPV5 TRPV6 TRUB2 TSACC TSC1 TSC2 TSC22D1 TSC22D2 TSC22D3 TSC22D4 TSEN15 TSEN2 TSEN54 TSFM TSG101 TSGA10
TSHB TSHR TSHZ1 TSHZ2 TSHZ3 TSKU TSLIG1 TSLIG2 TSLIG3A TSLIG3B TSLIG3C TSLP TSN TSNARE1 TSNAX TSNAX-DISC1 TSNAXIP1 TSPAN1 TSPAN10 TSPAN11 TSPAN12 TSPAN13 TSPAN14 TSPAN15 TSPAN16
TSPAN17 TSPAN18 TSPAN2 TSPAN3 TSPAN31 TSPAN32 TSPAN33 TSPAN4 TSPAN5 TSPAN7 TSPAN8 TSPAN9 TSPEAR TSPO TSPOAP1 TSPYL2 TSPYL4 TSPYL5 TSR1 TSR2 TSR3 TSSC4 TSSK1B TSSK3 TSSK6
TST TSTD1 TSTD2 TTBK1 TTBK2 TTC1 TTC12 TTC13 TTC14 TTC16 TTC17 TTC19 TTC21A TTC21B TTC22 TTC23 TTC23L TTC24 TTC27 TTC28 TTC29 TTC3 TTC31 TTC32 TTC33
TTC34 TTC38 TTC39A TTC39B TTC39C TTC4 TTC6 TTC7A TTC7B TTC8 TTC9 TTC9B TTC9C TTF1 TTF2 TTI1 TTI2 TTK TTL TTLL1 TTLL10 TTLL11 TTLL12 TTLL13 TTLL2
TTLL3 TTLL4 TTLL6 TTLL7 TTLL8 TTLL9 TTN TTPA TTPAL TTYH1 TTYH2 TTYH3 TUB TUBA1A TUBA1B TUBA1C TUBA4A TUBA4B TUBA8 TUBAL3 TUBB TUBB2A TUBB2B TUBB3 TUBB4A
TUBB4B TUBB6 TUBD1 TUBE1 TUBG1 TUBG2 TUBGCP3 TUBGCP5 TUBGCP6 TUFM TUFT1 TULP1 TULP2 TULP3 TULP4 TUNAR TUSC1 TUSC2 TUSC3 TUT1 TUT4 TUT7 TVP23A TVP23B TWF1
TWF2 TWIST1 TWIST2 TXK TXLNA TXLNB TXLNG TXN TXN2 TXNDC11 TXNDC12 TXNDC15 TXNDC16 TXNDC17 TXNDC5 TXNDC9 TXNIP TXNL4A TXNL4B TXNRD1 TXNRD2 TXNRD3 TYK2 TYMP TYMS
TYR TYRO3 TYROBP TYRP1 TYSND1 TYW2 TYW3 TYW5 TZMP1 U2AF2 U2SURP UACA UAP1 UAP1L1 UBA1 UBA2 UBA3 UBA5 UBA52 UBA6 UBA7 UBAC1 UBAC2 UBALD1 UBALD2
UBAP1 UBAP2 UBAP2L UBASH3B UBB UBC UBD UBE2A UBE2B UBE2C UBE2D1 UBE2D2 UBE2D3 UBE2D4 UBE2E1 UBE2E2 UBE2E3 UBE2F UBE2F-SCLY UBE2G1 UBE2G2 UBE2H UBE2I UBE2J1 UBE2J2
UBE2K UBE2L5 UBE2L6 UBE2M UBE2N UBE2O UBE2Q1 UBE2Q2 UBE2QL1 UBE2R2 UBE2S UBE2T UBE2U UBE2V2 UBE2W UBE2Z UBE3A UBE3B UBE3C UBE3D UBE4A UBE4B UBFD1 UBIAD1 UBL4A
UBL4B UBL5 UBL7 UBLCP1 UBN1 UBN2 UBP1 UBQLN1 UBQLN3 UBQLN4 UBR1 UBR2 UBR3 UBR4 UBR5 UBR7 UBTD1 UBTD2 UBTF UBXN1 UBXN10 UBXN11 UBXN2A UBXN2B UBXN4
UBXN6 UBXN7 UBXN8 UCHL1 UCHL3 UCHL5 UCK1 UCK2 UCKL1 UCMA UCN UCP1 UCP2 UEVLD UFD1 UFL1 UFM1 UFSP1 UFSP2 UGCG UGDH UGGT1 UGGT2 UGP2 UGT1A1
UGT1A3 UGT1A6 UGT1A7 UGT2A3 UGT2B10 UGT2B11 UGT2B15 UGT2B28 UGT2B7 UGT3A1 UGT3A2 UGT8 UHMK1 UHRF2 UIMC1 ULBP1 ULBP2 ULBP3 ULK1 ULK2 ULK3 ULK4 UMAD1 UMOD UMODL1
UMPS UNC119 UNC13A UNC13B UNC13D UNC45A UNC45B UNC50 UNC5A UNC5B UNC5C UNC5CL UNC5D UNC79 UNC80 UNC93A UNC93B1 UNCX UNK UNKL UPB1 UPF1 UPF2 UPF3A UPF3B
UPK1B UPK2 UPK3A UPP1 UPP2 UPRT UQCC1 UQCC2 UQCC4 UQCC5 UQCC6 UQCR10 UQCR11 UQCRB UQCRC1 UQCRC2 UQCRH UQCRHL UQCRQ URAD URB1 URB2 URGCP URGCP-MRPS24 URI1
URM1 UROC1 UROD UROS USE1 USF1 USF2 USF3 USH1C USH1G USHBP1 USO1 USP1 USP10 USP12 USP13 USP15 USP17L18 USP17L2 USP17L23 USP17L24 USP17L4 USP18 USP19 USP2
USP21 USP22 USP24 USP25 USP27X USP28 USP29 USP3 USP30 USP31 USP32 USP33 USP34 USP35 USP36 USP37 USP38 USP39 USP4 USP40 USP42 USP43 USP44 USP45 USP46
USP47 USP48 USP49 USP5 USP53 USP54 USP6 USP6NL USP7 USP8 USP9X USPL1 UST UTF1 UTP14A UTP15 UTP18 UTP20 UTP23 UTP25 UTP3 UTP4 UTP6 UTRN UTS2
UTS2B UTS2R UVRAG UVSSA UXS1 VAC14 VAMP1 VAMP3 VAMP4 VAMP5 VAMP8 VANGL1 VANGL2 VAPA VAPB VARS1 VASH1 VASH2 VASN VASP VAT1 VAT1L VAV1 VAV2 VAV3
VAX1 VAX2 VCAM1 VCAN VCF1 VCPIP1 VCPKMT VDAC1 VDAC2 VDAC3 VDR VEGFA VEGFB VEGFC VENTX VEPH1 VEZF1 VEZT VGF VGLL1 VGLL2 VGLL3 VGLL4 VHL VIL1
VILL VIM VIPAS39 VIPR1 VIPR2 VIRMA VIT VKORC1 VLDLR VMA12 VMA22 VMAC VMO1 VMP1 VNN1 VNN2 VOPP1 VPREB1 VPREB3 VPS11 VPS13A VPS13B VPS13C VPS13D VPS16
VPS18 VPS25 VPS26A VPS26B VPS26C VPS28 VPS29 VPS33A VPS33B VPS35 VPS35L VPS36 VPS37A VPS37B VPS37C VPS37D VPS39 VPS41 VPS45 VPS4A VPS4B VPS50 VPS51 VPS54 VPS72
VPS8 VPS9D1 VRK1 VRK2 VRTN VSIG10 VSIG10L VSIG2 VSIG8 VSIR VSNL1 VSTM1 VSTM2A VSTM2B VSTM2L VSTM4 VSTM5 VSX1 VSX2 VTA1 VTCN1 VTI1A VTI1B VTN VWA1
VWA2 VWA3A VWA3B VWA5A VWA5B1 VWA5B2 VWA8 VWC2 VWC2L VWCE VWDE VWF VXN WAC WAPL WARS1 WARS2 WASF1 WASF2 WASF3 WASHC1 WASHC3 WASHC4 WASHC5 WASL
WBP1 WBP1L WBP2NL WBP4 WDCP WDFY1 WDFY2 WDFY3 WDFY4 WDHD1 WDPCP WDR1 WDR11 WDR12 WDR17 WDR18 WDR19 WDR20 WDR24 WDR25 WDR26 WDR27 WDR3 WDR31 WDR33
WDR35 WDR36 WDR37 WDR38 WDR4 WDR41 WDR43 WDR45 WDR45B WDR46 WDR47 WDR48 WDR49 WDR5 WDR53 WDR54 WDR55 WDR59 WDR5B WDR6 WDR62 WDR64 WDR7 WDR70 WDR72
WDR73 WDR74 WDR75 WDR76 WDR77 WDR82 WDR83 WDR83OS WDR86 WDR87 WDR89 WDR90 WDR91 WDR93 WDSUB1 WDTC1 WEE1 WFDC1 WFDC10A WFDC10B WFDC12 WFDC13 WFDC2 WFDC3 WFDC5
WFDC6 WFDC8 WFDC9 WFIKKN2 WFS1 WHAMM WHRN WIF1 WIPF1 WIPF2 WIPF3 WIPI1 WIPI2 WIZ WLS WNK1 WNK2 WNK3 WNK4 WNT1 WNT10A WNT10B WNT11 WNT16 WNT2
WNT2B WNT3 WNT3A WNT4 WNT5A WNT5B WNT6 WNT7A WNT7B WNT8B WNT9A WNT9B WRAP53 WRAP73 WRN WRNIP1 WSB1 WSB2 WSCD1 WSCD2 WT1 WTAP WTIP WWC1 WWC2
WWC3 WWOX WWP1 WWP2 WWTR1 XAB2 XAF1 XAGE2 XAGE5 XBP1 XCR1 XDH XIRP2 XK XKR4 XKR5 XKR6 XKR7 XKR8 XKR9 XKRX XPA XPC XPNPEP1 XPNPEP3
XPO1 XPO4 XPO5 XPO6 XPO7 XPOT XPR1 XRCC1 XRCC2 XRCC3 XRCC4 XRCC5 XRCC6 XRN1 XRN2 XRRA1 XTBD1 XXYLT1 XYLB XYLT1 XYLT2 YAE1 YAF2 YAP1 YARS1
YARS2 YBEY YBX1 YBX2 YBX3 YDJC YEATS2 YEATS4 YES1 YIF1A YIF1B YIPF1 YIPF2 YIPF3 YIPF4 YIPF5 YIPF7 YJU2 YJU2B YKT6 YLPM1 YME1L1 YOD1 YPEL1 YPEL2
YPEL4 YPEL5 YRDC YTHDC1 YTHDC2 YTHDF1 YTHDF2 YTHDF3 YWHAB YWHAG YWHAH YWHAQ YWHAZ YY1 YY1AP1 ZACN ZAP70 ZAR1 ZAR1L ZBBX ZBED11 ZBED2 ZBED3 ZBED4 ZBED5
ZBED8 ZBED8L ZBP1 ZBTB1 ZBTB10 ZBTB11 ZBTB12 ZBTB14 ZBTB16 ZBTB17 ZBTB18 ZBTB2 ZBTB20 ZBTB21 ZBTB24 ZBTB25 ZBTB26 ZBTB3 ZBTB32 ZBTB34 ZBTB35 ZBTB37 ZBTB38 ZBTB39 ZBTB4
ZBTB40 ZBTB41 ZBTB42 ZBTB43 ZBTB44 ZBTB45 ZBTB46 ZBTB47 ZBTB48 ZBTB49 ZBTB5 ZBTB6 ZBTB7A ZBTB7B ZBTB7C ZBTB8A ZBTB8B ZC2HC1A ZC2HC1C ZC3H10 ZC3H11D ZC3H12A ZC3H12C ZC3H12D ZC3H13
ZC3H14 ZC3H15 ZC3H18 ZC3H6 ZC3H7A ZC3H7B ZC3H8 ZC3HAV1 ZC3HAV1L ZC3HC1 ZC4H2 ZCCHC10 ZCCHC12 ZCCHC14 ZCCHC17 ZCCHC18 ZCCHC2 ZCCHC24 ZCCHC4 ZCCHC7 ZCCHC8 ZCCHC9 ZCRB1 ZCWPW1 ZCWPW2
ZDBF2 ZDHHC1 ZDHHC11 ZDHHC11B ZDHHC12 ZDHHC13 ZDHHC14 ZDHHC16 ZDHHC17 ZDHHC18 ZDHHC2 ZDHHC20 ZDHHC21 ZDHHC22 ZDHHC23 ZDHHC24 ZDHHC3 ZDHHC4 ZDHHC5 ZDHHC6 ZDHHC7 ZDHHC8 ZDHHC9 ZEB1 ZEB2
ZER1 ZFAND1 ZFAND2A ZFAND2B ZFAND3 ZFAND4 ZFAND5 ZFAND6 ZFAT ZFC3H1 ZFHX2 ZFHX3 ZFHX4 ZFP1 ZFP14 ZFP2 ZFP28 ZFP3 ZFP30 ZFP36 ZFP36L1 ZFP36L2 ZFP37 ZFP41 ZFP42
ZFP57 ZFP62 ZFP64 ZFP69 ZFP69B ZFP82 ZFP90 ZFP91 ZFP91-CNTF ZFP92 ZFPL1 ZFPM1 ZFPM2 ZFR ZFR2 ZFTA ZFTRAF1 ZFX ZFY ZFYVE1 ZFYVE16 ZFYVE19 ZFYVE26 ZFYVE27 ZFYVE28
ZFYVE9 ZG16B ZGLP1 ZGPAT ZGRF1 ZHX1 ZHX1-C8orf76 ZHX2 ZHX3 ZIC1 ZIC2 ZIC3 ZIC4 ZIC5 ZIM2 ZKSCAN1 ZKSCAN2 ZKSCAN4 ZKSCAN5 ZKSCAN7 ZKSCAN8 ZMAT2 ZMAT3 ZMAT4 ZMAT5
ZMIZ1 ZMIZ2 ZMPSTE24 ZMYM1 ZMYM2 ZMYM3 ZMYM4 ZMYM5 ZMYM6 ZMYND10 ZMYND11 ZMYND12 ZMYND15 ZMYND19 ZMYND8 ZNF10 ZNF101 ZNF106 ZNF107 ZNF114 ZNF117 ZNF12 ZNF121 ZNF124 ZNF132
ZNF134 ZNF136 ZNF14 ZNF141 ZNF142 ZNF143 ZNF146 ZNF148 ZNF155 ZNF16 ZNF160 ZNF165 ZNF169 ZNF17 ZNF174 ZNF175 ZNF177 ZNF18 ZNF180 ZNF181 ZNF182 ZNF184 ZNF189 ZNF19 ZNF195
ZNF197 ZNF2 ZNF20 ZNF200 ZNF202 ZNF205 ZNF207 ZNF212 ZNF213 ZNF214 ZNF215 ZNF217 ZNF219 ZNF22 ZNF221 ZNF222 ZNF223 ZNF224 ZNF226 ZNF227 ZNF229 ZNF23 ZNF230 ZNF232 ZNF233
ZNF235 ZNF236 ZNF239 ZNF24 ZNF248 ZNF25 ZNF250 ZNF251 ZNF253 ZNF256 ZNF26 ZNF260 ZNF264 ZNF266 ZNF267 ZNF268 ZNF273 ZNF274 ZNF275 ZNF276 ZNF277 ZNF281 ZNF282 ZNF283 ZNF284
ZNF287 ZNF292 ZNF30 ZNF300 ZNF302 ZNF304 ZNF311 ZNF317 ZNF318 ZNF319 ZNF32 ZNF320 ZNF321P ZNF322 ZNF324 ZNF324B ZNF326 ZNF329 ZNF331 ZNF334 ZNF335 ZNF337 ZNF33A ZNF33B ZNF34
ZNF341 ZNF343 ZNF345 ZNF346 ZNF347 ZNF35 ZNF350 ZNF354A ZNF354B ZNF354C ZNF358 ZNF362 ZNF365 ZNF366 ZNF367 ZNF37A ZNF382 ZNF383 ZNF384 ZNF385A ZNF385B ZNF385C ZNF385D ZNF391 ZNF394
ZNF395 ZNF396 ZNF397 ZNF398 ZNF404 ZNF407 ZNF408 ZNF410 ZNF414 ZNF418 ZNF419 ZNF420 ZNF423 ZNF425 ZNF426 ZNF428 ZNF433 ZNF436 ZNF438 ZNF439 ZNF44 ZNF440 ZNF441 ZNF442 ZNF444
ZNF445 ZNF446 ZNF45 ZNF454 ZNF460 ZNF461 ZNF462 ZNF467 ZNF469 ZNF470 ZNF473 ZNF48 ZNF483 ZNF484 ZNF485 ZNF487 ZNF488 ZNF490 ZNF491 ZNF493 ZNF496 ZNF497 ZNF500 ZNF501 ZNF502
ZNF503 ZNF506 ZNF507 ZNF510 ZNF511 ZNF511-PRAP1 ZNF512 ZNF512B ZNF513 ZNF514 ZNF516 ZNF517 ZNF518A ZNF518B ZNF521 ZNF524 ZNF525 ZNF526 ZNF527 ZNF528 ZNF529 ZNF530 ZNF532 ZNF536 ZNF540
ZNF541 ZNF543 ZNF544 ZNF547 ZNF548 ZNF549 ZNF550 ZNF551 ZNF552 ZNF554 ZNF555 ZNF556 ZNF557 ZNF558 ZNF561 ZNF562 ZNF563 ZNF564 ZNF565 ZNF566 ZNF567 ZNF568 ZNF569 ZNF57 ZNF570
ZNF571 ZNF572 ZNF573 ZNF574 ZNF575 ZNF576 ZNF577 ZNF578 ZNF579 ZNF580 ZNF581 ZNF582 ZNF584 ZNF585A ZNF585B ZNF586 ZNF587B ZNF589 ZNF592 ZNF593 ZNF594 ZNF598 ZNF599 ZNF605 ZNF606
ZNF607 ZNF608 ZNF609 ZNF610 ZNF613 ZNF615 ZNF616 ZNF618 ZNF619 ZNF620 ZNF621 ZNF622 ZNF623 ZNF624 ZNF625 ZNF625-ZNF20 ZNF627 ZNF628 ZNF629 ZNF638 ZNF639 ZNF641 ZNF644 ZNF646 ZNF648
ZNF649 ZNF652 ZNF653 ZNF654 ZNF655 ZNF660 ZNF662 ZNF664 ZNF668 ZNF669 ZNF670 ZNF670-ZNF695 ZNF671 ZNF672 ZNF674 ZNF677 ZNF678 ZNF682 ZNF683 ZNF684 ZNF687 ZNF69 ZNF691 ZNF692 ZNF695
ZNF696 ZNF697 ZNF699 ZNF7 ZNF70 ZNF700 ZNF703 ZNF704 ZNF706 ZNF707 ZNF709 ZNF710 ZNF711 ZNF713 ZNF717 ZNF721 ZNF727 ZNF732 ZNF736 ZNF74 ZNF740 ZNF746 ZNF747 ZNF75A ZNF763
ZNF764 ZNF766 ZNF768 ZNF77 ZNF770 ZNF771 ZNF773 ZNF774 ZNF775 ZNF777 ZNF778 ZNF780A ZNF780B ZNF781 ZNF782 ZNF783 ZNF785 ZNF786 ZNF787 ZNF788P ZNF789 ZNF79 ZNF790 ZNF791 ZNF792
ZNF793 ZNF8 ZNF80 ZNF800 ZNF804A ZNF804B ZNF805 ZNF81 ZNF813 ZNF816 ZNF821 ZNF823 ZNF827 ZNF829 ZNF83 ZNF830 ZNF831 ZNF836 ZNF837 ZNF839 ZNF84 ZNF841 ZNF843 ZNF844 ZNF846
ZNF85 ZNF850 ZNF853 ZNF860 ZNF862 ZNF865 ZNF878 ZNF879 ZNF880 ZNF888 ZNF891 ZNF93 ZNFX1 ZNHIT1 ZNHIT2 ZNHIT3 ZNRD2 ZNRF1 ZNRF2 ZNRF3 ZNRF4 ZP2 ZPBP2 ZPLD1 ZPR1
ZRANB2 ZRANB3 ZRSR2 ZSCAN1 ZSCAN10 ZSCAN12 ZSCAN16 ZSCAN18 ZSCAN2 ZSCAN20 ZSCAN21 ZSCAN22 ZSCAN23 ZSCAN25 ZSCAN26 ZSCAN30 ZSCAN31 ZSCAN32 ZSCAN4 ZSCAN5A ZSCAN5B ZSCAN5C ZSCAN9 ZSWIM1 ZSWIM2
ZSWIM3 ZSWIM4 ZSWIM5 ZSWIM6 ZSWIM7 ZSWIM8 ZSWIM9 ZW10 ZWILCH ZWINT ZXDC ZYG11A ZYG11B ZYX ZZEF1 ZZZ3
